Gene list: JNK-9L
Species: Homo sapiens
Database: Harmonizome dataset LINCS KinomeScan Kinase Inhibitor Targets
Set type: small molecule
Association: kinase-small molecule associations by percent inhibition of kinase by small molecule
Measurement: chemical bioactivity

Genes (30):
- COQ8B (coenzyme Q8B)
- BMP2K (BMP2 inducible kinase)
- CIT (citron rho-interacting serine/threonine kinase)
- CDK7 (cyclin dependent kinase 7)
- RIOK2 (RIO kinase 2)
- NEK5 (NIMA related kinase 5)
- CDKL2 (cyclin dependent kinase like 2)
- MAPK15 (mitogen-activated protein kinase 15)
- CDK9 (cyclin dependent kinase 9)
- CSNK2A1 (casein kinase 2 alpha 1)
- HIPK1 (homeodomain interacting protein kinase 1)
- CLK1 (CDC like kinase 1)
- CILK1 (ciliogenesis associated kinase 1)
- GSK3B (glycogen synthase kinase 3 beta)
- RIOK3 (RIO kinase 3)
- GSK3A (glycogen synthase kinase 3 alpha)
- RIOK1 (RIO kinase 1)
- AAK1 (AP2 associated kinase 1)
- HIPK3 (homeodomain interacting protein kinase 3)
- ULK3 (unc-51 like kinase 3)
- HIPK2 (homeodomain interacting protein kinase 2)
- CDK16 (cyclin dependent kinase 16)
- PIP4K2B (phosphatidylinositol-5-phosphate 4-kinase type 2 beta)
- CDKL5 (cyclin dependent kinase like 5)
- CLK4 (CDC like kinase 4)
- RIPK1 (receptor interacting serine/threonine kinase 1)
- IRAK1 (interleukin 1 receptor associated kinase 1)
- DYRK1B (dual specificity tyrosine phosphorylation regulated kinase 1B)
- MAP4K2 (mitogen-activated protein kinase kinase kinase kinase 2)
- SLK (STE20 like kinase)
